Set: CancerGenes
Species: Homo sapiens
Database: Enrichr library Enrichr Users Contributed Lists 2020
Set type: gene lists contributed by users
Resource: https://maayanlab.cloud/Enrichr

Genes (12):
- HMBOX1 (homeobox containing 1)
- ANKFY1 (ankyrin repeat and FYVE domain containing 1)
- MPHOSPH8 (M-phase phosphoprotein 8)
- LRCH3 (leucine rich repeats and calponin homology domain containing 3)
- UBE3B (ubiquitin protein ligase E3B)
- PRDM2 (PR/SET domain 2)
- ZNF160 (zinc finger protein 160)
- ZNF347 (zinc finger protein 347)
- TMEM170A (transmembrane protein 170A)
- WIPF2 (WAS/WASL interacting protein family member 2)
- ZNF665 (zinc finger protein 665)
- RASA2 (RAS p21 protein activator 2)
